# Transcription: general machinery: RNA Pol II: TFIID

Organism: Caenorhabditis elegans
Source: WormCat

Genes (24):
btf-1, E02H1.6, F23H11.2, taf-1, taf-10, taf-11.1, taf-11.2, taf-11.3, taf-12, taf-13, taf-2, taf-3, taf-4, taf-5, taf-6.1, taf-6.2, taf-7.1, taf-7.2, taf-8, taf-9, tag-51, tbp-1, tlf-1, tlp-1
